Gene list: H3K4me3_Brain Anterior Caudate (part 2 of 2)
Species: Homo sapiens
Database: Harmonizome dataset Roadmap Epigenomics Histone Modification Site Profiles
Set type: histone modification site profile
Association: gene-histone modification site profile associations by modification of histone near gene in cell or tissue
Measurement: histone DNA-binding by ChIP-seq

Genes, continued:
MCF2L2, SLC35A4, MIPOL1, VPS28, TIGD6, SH3RF3, ZC3H18, GLRB, MVK, GAS6, IQSEC3, CSKMT, ZBTB45, EIF3F, LNP1, ZSCAN25, EBP, SLC27A4, BCO1, RGR, DNAH8, GINS4, CDKN2B-AS1, DNAAF1, CIAO3,
PIGX, APEX2, RBSN, FAH, SCML2, ADGRA3, HERC6, CLDN12, CCDC102A, PPP6R2, TWF1, MAP3K13, EMC4, PAXX, MTRF1, SLC71A1, ESRP1, AIFM1, SUZ12P1, CLCN5, CD320, GTF2H2C_2, LOC554223, CEP350, GPR157,
D2HGDH, HADHB, ZXDB, ESPL1, ACAD9, COA1, SIPA1L3, RAC3, IGHMBP2, TMED3, TAF5L, MNX1, C1orf74, GPS1, CC2D1A, CD37, LAMA3, SARM1, SPSB4, ZNF33B, BMS1P4, ANKMY2, CIRSR, RPIA, LINC02897,
HBM, CRIPT, VPS35, BOLA3-DT, N4BP2, PPP1R1C, CD274, TTK, PNPT1, POMT1, SPINK2, SERF2, ERICH6B, SLC2A14, USP20, LOC648987, TNFSF9, ZDHHC3, UBE2D4, CCDC57, RAD51AP1, ABCE1, CACNG2, ZNF165, DPEP2,
LINC00115, POLD2, USP21, HIGD1A, RIPK2, TMCO1, ROBO4, CPEB3, LOC148413, LTBP3, LHFPL3, BRD7, DNPEP, DMGDH, NPNT, LIMA1, CIT, RAD21L1, PRDM6, FHIP2B, F13A1, PSMC6, ZNF616, SAT2, RPAP2,
KIF14, WWC2-AS2, ILDR2, PEPD, TBCK, DPP6, BRD9, ANKIB1, ADRM1, SAP18, XKR9, NIPSNAP1, TUBB6, CD52, ACTL6B, TMEM220, PIH1D2, LYSMD1, TMEM45A, CKAP5, SUPT16H, POLR2J3, NKX6-2, MAP4K2, PPM1G,
STT3A, SPC25, GYG1, ZNF397, ATG2B, ISCU, SUGP2, BCRP2, BCDIN3D, DIS3L2, ZNF100, MAPK1IP1L, ARHGAP40, COMMD6, PEG10, SNORA21, ATG9A, DNAJC9, LLPH, PLEKHD1, TMEM87A, DDX59, ZNF569, BTN2A3P, SLC66A1LP,
GAA, CPSF7, VAPB, CUX1, ADARB1, HMGCS1, CERT1, GDAP1L1, H2BC15, TBC1D25, HES4, TRMT10C, FAU, H4C3, NPFFR2, NPHP3-ACAD11, PSMC3IP, TOP2B, GRHL2, PRORP, RPL35A, ZNF749, CYB5R2, FGFR4, TWIST2,
ST8SIA2, CMTM8, NECAP1, ADAMTS7, PSMC4, COX4I1, TCEAL4, TMEM138, GRK4, SYNJ2BP-COX16, ABHD18, ZNF382, ATP2B2, TBC1D22B, AKTIP, PMS2P5, PAAF1, BRMS1L, SLC9A3-OT1, TP53, EOGT, SLC7A10, PFN4, MYO1D, CIMIP1,
GCSH, DEPDC1B, RPL36A, ZNF114, TICRR, RBM19, NECAB1, AMN1, ZNF366, CLMP, CMSS1, SDHAP2, PMVK, LOC728392, ZBTB8B, PCSK1, VMO1, TMEM79, MIR142, SLC35A1, CDK2, SPNS1, ENPEP, ATOH1, PRPF31,
CR2, FRAS1, SETD7, DIRAS3, ANKRD35, ZNF343, CDC26, UBL7, TP53TG1, ZNF846, KPNB1, APOO, TATDN1, SEPHS1, MSX2, HIVEP2, SYDE1, ADI1, STEAP1, POM121L2, GPR39, BLOC1S5, CACNA2D1, DNAJC9-AS1, GALM,
DAP, LTO1, HES6, VPS4B, IQCJ-SCHIP1, SNX5, KATNBL1, MAGOHB, NUP107, BRD3OS, EIF4E2, PHKA2, PTGES, STAT2, G0S2, RRN3P2, LRRC20, CRYZ, DCAF12L2, OPLAH, KLHDC1, CKAP4, FN1, GPR139, AFG3L1P,
GPX4, VPS39, ADGRE5, NPAS1, SACK1H, MIR4288, SEH1L, SPAST, IFT38, ALDH3A2, H2BC14, SLC29A2, ALG8, ZNF664-RFLNA, GPC2, CA5B, NUB1, INAFM1, CENPP, STK40, RASSF3, MRS2, DYNLT2B, SCP2, DLX6,
ZBED5, SRPRA, MCPH1, MTCH2, ZNF491, TSHZ1, SPINDOC, KDM7A, AK3, ESS2, TRPC2, CCDC180, PSMD5, SDF4, TXNRD2, PLAG1, INVS, SORD, MED23, WBP2NL, CEP135, DPH3, AGPAT2, THYN1, CA14,
TLCD2, SLC25A1, NPC2, GSTM2, ENPP1, C11ORF48, PRDM10, RPS8, SSH2, HJURP, TEAD4, LRFN3, CLNS1A, EBF4, SNRPE, DLX4, ST3GAL5, DTWD2, OSBPL1A, TRMT1L, LINC00323, TBC1D14, PHF24, HENMT1, WRAP73,
FBXO30, BCKDHB, ZNF519, LOC391322, BPHL, MAFG-AS1, SFT2D1, HOXB7, STAU2, LETMD1, AIRIM, ALX1, FGD6, IRAK2, QTGAL, ABHD3, LACTB2, FGF10, CEP57, HACD2, H2BP1, HLA-DRB5, LOC100132352, ZNF639, SERHL,
LRRC42, LOC100630923, HOTAIRM1, TYMS, ECE2, IARS1, POLQ, TMEM129, PTENP1, PPARG, LYPLA1, CXCL3, TOP6BL, NALF1, MIEF1, RBBP8, WIF1, RAD9A, ADSL, LPXN, MPHOSPH10, HFM1, SERPINI1, FCHSD1, ZNF473,
BLVRA, TUBE1, ASCC1, ZNF256, MRPL39, PDZD7, CAD, UXT, TMEM14C, ZFP41, PANX2, RPS21, GIMAP1, USP54, TNC, MIPEP, CPTP, ZFAT, MANEA, OSGIN1, NWD2, TMEM237, C19orf25, SCIMP, PEMT,
COMMD10, FUZ, GPALPP1, FAM153CP, MSL3B, CYB5A, POLR1C, TBC1D9B, AVEN, NUCB2, SLC10A6, LRIF1, WDR45B, UQCC3, MOGAT1, MRTFA, VMA21, GTF2H2C, RPF2, LINC00111, EIF2S3, APOB, ACO1, MPI, MBD5,
SLC25A43, ENKUR, PPP1R12C, DTX3L, RNF214, CERS5, PLA2G12A, TARS3, ZNF92, KIF15, TUBGCP4, FERRY3, SYDE2, MRPL43, ZNF213, RIDA, PAX9, SDR39U1, NIBAN2, MRPS27, PRDM14, CCSER1, CKS2, ARMCX1, SPATA32,
XPR1, CSTF2T, NRG1, GLIPR1L1, GUF1, ARPC1B, FTCDNL1, TADA3, NPFFR1, SACM1L, WNK3, LOC100130872, LRRC40, RRP36, ZFP64, NOC4L, SLC35B4, MIR3655, TCF25, SUPT7L, COX11, GHITM, C12orf42, PSTPIP2, IFT172,
METTL3, SKAP2, R3HDM4, LIPT1, ZNF467, FXR2, NAA38, RGS5, ERMARD, CAMSAP1, ADAMTS16, KIAA0319, TIGD4, ADGRF3, RNF24, FREM3, NFATC3, HDGFL3, FAM86FP, SLC35D3, SPTY2D1, SFXN1, CENPA, MCM8, PILRA,
WHAMMP3, KDM5D, DDX52, CDCA7, GRHL1, SLFN5, TNFSF4, POLR1E, LOC100507250, TBL3, TYROBP, MIR933, COXFA4L3, FBF1, FBXW9, FAM229B, OGFOD3, PIMREG, PGM5P2, YJU2, CDHR1, TBC1D32, CARMIL2, EIF2B5, PYROXD1,
HELLS, LRGUK, PPAT, DDX11L2, BTN2A2, ZDHHC16, HPS5, LGMN, SRSF11, NTHL1, EIF3G, PCDH15, WDR41, COX19, HDAC6, ZNF600, MAGEL2, RAB3GAP2, EDEM3, RNPS1, PGAP6, WDR38, BASP1, AGO3, SNORD115-2,
SMIM20, NR2F6, VPS50, SGTA, ZNF702P, DLAT, RPL32, BCL2L12, ARL2, SEPTIN10, USE1, TPTEP1, APRT, RAP2C, FOXI2, ZNF677, MCOLN2, NOL10, GALNT12, RNF25, MOCS3, SYT10, SLC71A3P, ZNF662, PATJ,
PERP, KLHL18, MKKS, YPEL3, PIGG, ETAA1, DENND2C, EAF2, POC1A, PRICKLE4, TMEM100, LINC00685, NSMCE3, GYS1, PCDHB3, MIR484, ATP1B3, PATL1, BAD, GMEB2, NOCT, ORMDL2, SSR2, EXOSC9, ANP32B,
VMAC, DDN, SPAG5-AS1, H4C8, PTRHD1, LOC100133091, SUPV3L1, MCM5, EFCAB6, CNTLN, MIR125B2, CCDC80, LOC285626, PCSK4, CMTM4, TPM2, FUBP3, SAMD14, PRPF38A, NIBAN1, CYP2S1, TSPAN11, GJC3, BRD3, MRPS33,
TRIP6, HEMK2, SPATC1L, RABEPK, FHOD3, CDK5RAP3, SNRPB2, SF3B2, OSGEPL1, GSTP1, FASTKD3, PLA2G5, PLAAT4, TMEM234, HELZ2, AUH, LOC400548, PTRH1, CCT6A3P, TNKS2, COL15A1, KCNS2, SLC38A12, BANF1, MTHFSD,
UTP3, WDR75, INPP1, MTX3, GGPS1, CCDC171, TPST2, LOC100288911, PFKM, ERN1, GPR35, CTNNBL1, RNF123, TMEM17, RAMP3, LYRM4, ZNF768, PRDM10-DT, PGLS, C19orf48P, SLC30A9, HSPB3, DNAJA3, ZNF75D, ADAM32,
NAA80, OXGR1, PRORSD1P, TFB2M, HLA-H, TMEM68, RNF180, DIRAS1, LSM3, TIGD5, MIR3184, SMPDL3B, CCNF, TSPAN15, SPTLC1, ASF1A, AURKB, TRAPPC13, LOC653653, SMPD4, LOC100506083, PPOX, ANKRD42, LRSAM1, MFAP3,
TSN, ZNF81, RABL2B, MAP7D2, MMS22L, PRMT9, EXOSC7, DNAI4, ZNF266, ZMYM5, JUNB, OASL, RPL17-C18orf32, MCHR1, ROCK1P1, ZNF321P, SFXN4, LRAT, CABYR, GK5, SNHG10, COG7, ZNF585B, SNORD50A, AKAP8L,
TIMM44, ESR2, APOBEC3C, DCAKD, GCC2, MIR155HG, EIF4E1B, UTP18, RPLP0, CORO2A, CLPSL2, GUCY1A1, FOXC1, USPL1, CDH19, NDUFAF2, MICU3, FOXA1, DRC7, RARRES1, ATG4D, PIN4, TRPC4, TEX26, RALGAPB,
PLCB2, CENPK, NEK3, SLC38A3, ATAD1, VPS25, SLC17A8, SLC22A4, BROX, TMEM183BP, DSCC1, HPDL, TRMT13, FBXW4, RABGGTA, SLC3A2, CHST14, RARS2, HECA, MPND, STARD10, FLT3LG, FADS3, WDFY3-AS2, GAR1,
ZFP1, SGCE, FAM114A2, TMEM53, FDPS, EXT2, MRPL45P2, AURKC, CENPF, CEP131, TMEM184C, IMPA1, SPATS1, CTDSPL, POU4F2, ARHGEF3, PEX3, CCDC157, SAE1, SNX1, SEPTIN6, STK26, POLR2D, FLJ37035, H2BC26,
ZNF98, ACAA2, HAR1B, ENAH, RIOK1, NOLC1, HINFP, LMF1, NLRP14, SDHAP1, RIC3, NOL3, SCYL2, NSUN5, HACE1, ABCD3, AXIN1, IMMP1L, LMAN1, NR1H3, TMEM214, SPAG5, H2AC11, OTUD4, CRYGD,
SAMM50, TMEM120A, ODAD3, QNG1, ATAD2B, TMEM192, CDC6, MIR3150B, R3HCC1L, PTH2R, TRAF2, CTDSP1, PTGFR, BTBD2, HOXA1, HPD, LARS1, ZNF622, FRMPD1, MAX, MIR4479, NUP50, NEUROG1, RAB20, SLC19A2,
VPS26A, DPP7, TMEM132E, RBAK, ZNF853, ZCCHC4, PRDM5, C3orf80, PPP2R3C, ARHGDIA, CPQ, DPM3, MAK16, UTP20, UGGT2, AFAP1L1, SDHAF4, KLRG2, PLD1, SLC25A51, ZNF155, RTKN2, GMFB, WAPL, NUP42,
CIAO1, RNF40, GLT8D1, ZNF670, KMT5C, KLHL27, LCOR, HOXA4, PHF10, NUDT3, KCNG1, MIDEAS, NIPSNAP3B, WDR1, CLP1, CHURC1-FNTB, CHAC2, VAMP1, COX15, PRR5-ARHGAP8, C11orf21, NXT1, MIR34B, XRCC2, CCDC184,
DERL3, TOMM20L, EPB41L3, CCZ1, EXOC5, SLC25A21, CUL7, GBA1LP, SMARCE1, NDUFS4, GNAS, GATA6, GPRC5C, DNAJC19, DUT, SUMF1, PHB2, RPAP3, FAM111B, EEF2KMT, PSPH, PKP2, SLC12A2, CNOT3, FAM110C,
GPAT4, RPL23AP7, APOC1P1, SLC25A14, ZNF830, DIPK1A, ZXDA, NOL7, BTBD7, EIF5, MAP2K1, MATN3, TTC39B, ENY2, PUS7L, NIFK, PPM1J, IRS4, SPDL1, SPHK1, UBE2M, RAP1GDS1, PHF13, SCAF11, KIZ,
CHP2, CCDC3, TSSK3, KCNC4, NOD1, GMEB1, NPHP3-AS1, HMX1, ISYNA1, ARAP3, ZBED3, FUCA1, ZNF738, ST6GALNAC4, ADAM5, WDR62, RASL11B, CBFA2T3, UCHL3, DHDH, LY6E, SLC16A12, ADRA1B, LINC00486, RRP15,
HSCB, DOC2GP, ZNF473CR, GPR161, TRPT1, CHRNA5, PARP4, LOC100288069, SCAI, NDUFS3, IL27, LOC439994, CLPP, ZFAND4, MX2, PSMD9, COQ10B, H6PD, L2HGDH, UQCRQ, TEKT4P2, PPA1, ZNF529, BICC1, TRERF1,
H2BC10, PAN3, BABAM2, PPP1R14B, SAFB2, LOXL4, ANKRD36, METTL16, CFAP298, LY75, RGN, BBIP1, PROX1, DRC3, TYW3, UBALD2, PLCG2, STK11IP, PCBP1-AS1, SUCLG2, MED29, GALNT4, CHAMP1, MIR1470, GFRA3,
PCNP, THAP7, USP4, CCDC88B, MARCHF10, ZYX, RIC8A, FAM184A, GSTM5, CITED1, ANKRD16, GRN, MBNL3, RHEBL1, STAM, TENT4A, U2SURP, ANKRD36B, MIR320A, GET1, MRPL13, KIFBP, SEC22A, MCOLN1, GRIK3,
PPP1R26, ABHD14A-ACY1, NCBP2, SLC31A1, C1QBP, MRNIP, SNORA26, CES1, ATP6V0D1, GNPTG, PDCD2, NPAS4, KIAA1328, MEOX2, AK8, ZBTB39, ZNF788P, SMIM10, TLK2, RAD17, SCAP, GUCD1, HSDL2, MINAR1, CLIP3,
MIA3, NYNRIN, TMEM240, DBF4B, PICK1, LOC644554, RAI14, F2R, GORAB, LY6S-AS1, CS, MKI67, NINL, PRRG4, VPS16, SMARCAL1, CCZ1B, HSD17B4, CPXM1, MSTN, DDX11, ZNF701, CHRNA7, QTMAN, TRIM68,
LOC441666, SSRP1, CLK4, FBXO46, EPC2, SFRP4, SUGT1P3, GALNT17, FAM131B, HEPACAM, SCYL1, KIAA1217, HEATR6, MTARC1, FLJ33534, SLC35F5, ZNF568, SMIM26, RHPN1-AS1, SEC23A, AMZ2, TMEM217, PPHLN1, TMEM167A, TRIM56,
PPP1R35, WDSUB1, MSTO2P, SELL, HAND1, SNX6, MESD, PRCP, STK24, ORC4, DDX12P, CDIPT, APH1B, SRSF1, NUDCD1, MIXL1, TADA2A, MFN2, ZNF331, ZNF285, RBM43, RABL3, SNORA57, DERL2, FAM163A,
MSRB3, LOC100289495, SNORD55, ARMC1, INTS13, CFDP1, HASPIN, KIAA0513, CNPY4, CAPN15, AACS, DIP2C-AS1, PEDS1, SORBS3, CTNS, EMC3, AKR7A3, PRKRIP1, TMEM106B, PHF7, HEXIM1, ANXA4, ATP5MC1, C5orf15, RIMS2,
UGT3A2, SCRN3, XBP1, SCG3, TYMSOS, FOSL1, SLC1A3, ZNF765, RSBN1L, SRSF12, COXFA4, GDF5, FAM86C1P, DIRAS2, SHARPIN, CCDC124, CCNG2, PGS1, RPUSD3, TRMT6, BEND5, CASC15, WDR25, TRAK1, DYDC2,
UQCR10, RAP2A, CDC23, SUCLA2, KL, DTNBP1, SRP19, CCN5, MYL12A, PCDHA13, AKR7A2, PRDX3, FAM219A, SAMD4A, ZNF664, REEP1, GNPDA1, SPIN2A, FANK1, MPP3, LOC100289650, CTC1, ZIC1, DPYS, INTS7,
ASPHD1, LYRM9, WHAMMP2, TRUB1, LINC00336, HNRNPA1, SLC25A5-AS1, ITGA3, ZMIZ2, DHX34, TFPI2, TEKT3, SNRNP200, FBXL6, FAM20A, ZNF789, CEBPZ, RFX8, VPS13B, INCENP, SLC27A6, POLI, ZFYVE1, SAV1, PARP14,
DTD2, ZNF30, DEPDC5, MIR3128, MIR1915HG, TBC1D15, COMMD1, MMAB, NEUROD4, NMU, RPS2, WBP1L, LOC441242, RBL1, DHTKD1, COPE, MELTF, CFAP65, OSTC, MORC2-AS1, PRKAA2, HNRNPUL2, PRKCSH, LOC100507346, PRMT5,
MAF1, IKZF1, THADA, ZMAT5, NARS2, SLC33A2, EXOSC5, ERCC4, ZNF257, B4GALNT2, RPA1, LRRFIP1, DHRS12, ISY1, ZNF563, MICALL2, SF3B3, KRABD1, BMP8A, DUS1L, ME2, TYK2, LOC151484, SLIT2, TMEM38B,
TTPAL, RANBP1, LINS1, NUDT2, CR1, SLC35F6, TBC1D2, AKAIN1, LINC00612, CDH23, FRRS1L, SLC4A4, ALDH1B1, CARMIL3, CENPQ, FMO2, ISCA2, GATB, GARRE1, DENND5A, ASH2L, ATRIP, LRRC36, INO80, RSPH14,
TANK, SUGT1, GPR6, ZNF232, NSMCE1, TMEM42, SLC39A1, RPL27, ANXA7, TNFAIP8, ATRX, CFAP52, ZNF675, RNF157, PXDN, SLCO2A1, RBFOX2, MORN2, EZH2, FICD, COPG1, ST3GAL1, PLCD4, GNL3L, MASTL,
EIF4B, MICAL2, PRRT1, UROD, GLB1L2, TMEM160, MRPS14, HSD17B12, DEGS1, ATF1, COQ9, ZNF808, DCTN3, SPG21, DHRS4, TM9SF1, RPL22L1, DOK1, NIPAL4, ZNF451, POLR3D, NTF3, GPRC5A, TMEM175, VGLL2,
TPRKB, DNMT3A, EXOC3, ADAMTS12, GPR27, ACACA, PAIP2B, NADSYN1, MTFR1, HSF1, SND1, GPATCH2, TRIM61, SAPCD2, HMSD, PIGA, TECPR1, TAF13, FLJ36777, PTPN3, PRKCG, RNFT1, ESYT1, MAIP1, DNAJC5,
ANKUB1, MTR, ADAMTSL1, USP46, DCBLD1, CD40, GOLGB1, SLC38A9, FAM156A, GJA3, HK3, PLXDC1, PILRB, UBE2S, POU2AF3, UBXN11, CA3, FAM47E-STBD1, NFE2, UBL5, ATP5F1A, PMM2, ATG2A, IL6, HOXC10,
SANBR, NEUROG3, FAM3B, RAB8A, SNORD64, GPR132, FBXW7, SACK1G, IPO9, PRDX4, SPG11, PEX39, TWNK, TOMM22, TRPA1, CHM, EMB, LOC728739, STK32A, PPIH, MIR4453, AREL1, ERCC1, NAA15, MYL6B,
PIGU, NFXL1, EXOG, MPC1, ZBED8, IMP4, RFT1, MCFD2, RFWD3, AP4M1, SPIRE2, SPTSSA, TPD52L2, ACTL6A, ACY1, ALKBH4, RBMX2, FSAF1, KLHL35, RAB3A, DCAF4, MYH14, RNF185, AKT1S1, SNORD76,
ATP8B3, MIR636, VMA12, UBE2C, GATAD2A, SNORA50C, GPR3, PKHD1L1, BLZF1, TRAPPC1, ARHGEF40, PFDN5, EFNB3, TIMM29, C5orf22, RMC1, FBXL18, ADSS1, TMEM185A, JAK3, LOC647323, PHF19, JAGN1, DBF4, ABCC1,
SOWAHD, CCDC68, SYNGR1, HYKK, HLCS, CHGA, ARFGEF2, IGF2BP2, TVP23B, DPY19L2, MTMR7, SDF2, CHERP, CYB561A3, SPRYD3, PPP1R36, KIF16B, LUZP2, HSD11B1L, CNTD1, MARK2P9, FAM216A, EPHX3, ZNF8, DEF8,
GBX1, LOC440461, MED16, ALDH1A2, RPS23, ZNF727, TXNDC16, SACK1B, MMP24, RAB35, NOP2, PTOV1, TAF10, C19orf44, SKOR1, WDR59, RSU1, ZNF23, MIR4710, XRCC5, RAB2B, RPL23AP82, C15orf40, PAICS, DCDC1,
ZNF22-AS1, RBM34, PDXDC2P-NPIPB14P, FAM86EP, RHCG, CFAP57, ZNF35, UACA, TRUB2, CBX8, ALDH6A1, RPL7A, AP5Z1, MRPL19, TMSB15A, CYTH2, TMEM128, NUP205, DYNLRB2, EXOC3-AS1, CREB1, TCTN1, TMEM127, TTC27, MAP2K5,
JPX, MZT1, RCOR1, C1orf122, RRP7A, ZNF573, DNAJC22, YBX1, PLXDC2, SAC3D1, CHMP5, HOMEZ, MYO5A, EEF1G, RNU4ATAC, ERAL1, RTTN, KATNAL2, PPP4R3B, NDUFA12, KLHL33, MRPL58, ZNG1C, CCDC150, SNRPA1,
PCSK7, CHST8, PRKAG1, DLG2, DNAI1, MIGA1, NEK2, PHETA1, COL13A1, PIGM, MIR4453HG, CSGALNACT2, UBAP1, NEURL1, NPHP3, BCAS3, INTS1, IBA57, LMNTD1, CLDN23, SLC43A2, FTL, NDUFAF6, GALR1, CFAP221,
NOL4L, HEATR5B, ZNF800, JMJD1C, TSHR, PHF1, SPAG7, SNORD116-8, TENT5B, SAP30, SHISAL2A, DDI2, CDC37L1, FAM161B, SF3B5, DDX21, MSX2P1, THAP5, ZNF197, NTAQ1, ARMC10, INTS14, SETD3, RPL34, HCK,
AP3B1, HIBADH, PRELID2, MIR1292, GABPA, CDC42BPB, KIAA0232, C12orf75, ANKRD18DP, CCT3, DPH2, FER1L5, PUS7, WDR93, USP13, DHX30, NRM, BRD4, ACP7, GAB3, ACAD8, DOLK, ZNF623, NPHP1, SERAC1,
TMEM71, LENG9, ZNF404, IL7, MTA3, SLC26A6, MIR4707, LACC1, DHX38, SLC25A10, TXLNA, RPL21, LIN28B, SNORD74, ZPBP, DMWD, NOL11, ING5, MTTP, ZNF17, RAMAC, FADS6, ABCA6, MRPL4, GNAI3,
ELP5, ZNF195, CRACR2A, BANF2, SKP2, FBXO22, TMC7, NEGR1, SQOR, SFXN3, UTP15, MFN1, ZNF107, MIR4638, ANKRD30B, EEFSEC, ANKRD40, TBX21, AKAP10, IGSF9, SNRPF, SNX4, RAVER1, FSIP1, CNPY1,
ZNF785, ERCC6L2, PHOSPHO1, TIMM23, HOMER3, AURKAIP1, RHOV, ZNF334, RNF20, CELF6, PRC1, CCDC178, LY75-CD302, TSACC, CFAP58, TOP2A, BBOF1, ATAD3B, ZIK1, INSR, PPP4R1, KLHDC9, FAM81A, FXYD1, CLDN3,
RAB39A, DNAJC11, LRRC49, ABCC3, PDZD11, BHMT2, ATP9B, TRABD2A, TAAR6, SLC25A33, FAAP100, TPGS1, POLD4, ACSF2, CCKAR, RPA2, SLC22A6, NEK9, DNAH3, VASH1, TMEM161B, MCTS1, MIR210HG, DROSHA, TOGARAM2,
PACS2, CEPT1, PLCXD1, ZNF707, ZNF747, CDK1, KCNE3, NDUFAF7, MYBL1, NCLN, STBD1, TMEM87B, ZDHHC1, AQP11, EMSY, DYNLRB1, BTN3A1, SPOUT1, RBKS, DEPDC1, LINC00240, MMUT, ACTR6, ZSCAN22, PCBD2,
RAB38, VAMP3, SEC22C, SURF6, VPS54, PFDN1, RBP7, LEPROTL1, LOC286189, SAYSD1, NCAPD2, SKIC8, IFT52, ACSS2, DOCK6, NUDT15, SDK2, CZIB, DCLRE1B, PPP2R5E, UTP6, SLC8A1, TOPBP1, WNT3, UBR7,
SERINC4, DSN1, MIR570, SYNCRIP, SSBP3, CHURC1, MRPS31, RPL10, TES, PORCN, INTS8, ULBP3, FASTKD4, ZNG1E, MTRES1, PPP5C, AQP3, MICALL1, TBX1, SNX9, NACC2, LOC283922, COQ4, SMARCAD1, PKMYT1,
PUS1, APOBEC3D, FAP, ZNF174, FZD9, ALAS1, KCTD9, HSPB6, M6PR, MCM2, SPIN2B, ASB1, AP5S1, FKBP1B, CDC7, H2BC5, CFAP69, DNLZ, ARFIP2, NGDN, RPP38-DT, AGK, PITPNB, ZSCAN9, RAB3C,
ABHD14A, HGF, HUS1, PARL, MPV17L, CA13, CCDC89, USP2, MIR4482, LOC728613, NUDT7, POLA1, RPS27L, SEC61A2, LOC389705, SDHD, CNTNAP2, YAE1, MED26, OST4, WSB2, NT5C3A, FAM161A, APIP, DIS3L,
RNMT, PLK1, ORC6, MED22, ARL15, CLCC1, NSMCE2, RBM41, NECTIN3, SNORD65, AGBL5, ZMYND12, CETN3, SARS2, THSD7A, RBFA, CTR9, THAP7-AS1, ZNF804A, TRHDE, PALB2, ACY3, DNAJC3, COA8, ESYT3,
LILRA1, CARS1, TSPAN6, CYB561D2, TRPC7, ERCC6L2-AS1, HS6ST3, SMCHD1, POFUT2, SLIRP, SAXO6, SMO, MED11, MCC, MIR4783, EFCAB13, NHLRC4, THAP10, DDX47, GEMIN4, WDR7, RTF1, CEP19, ZNF596, PSMD14,
KCNK12, DUSP23, SYBU, CLN6, STX5, AP1AR, PRKAB1, NHSL3, PPIB, TUFT1, CNOT9, PEX13, DYNLT3, RPS29, GOSR1, ST8SIA5, ARMH1, SMG7, FBXW2, NAT10, RRP7BP, ATG12, UTP4, ARMC7, TMEM181,
ULBP2, TIPRL, QRFP, KRT23, TNFAIP1, PDZD9, RAB4B, RFX3, LOC728730, EFNA5, GUSBP2, DGKK, SLEAR, CTDNEP1, DUSP12, ISY1-RAB43, SMC4, PREP, CAGE1, RTF2, THBS4, TMED2, UTP25, DNAH14, MICU2,
FBN2, ZNF630, SLC35A3, RPN2, ACOX2, PTPA, SOX10, ACOT8, PHTF1, DNAJC28, NMI, SLC25A46, KANK4, HINT2, CFAP92, CIMIP5, PACSIN3, TMEM209, TMEM167B, ARHGAP5, ZNF579, ANKS1B, POLE3, ADRA2A, P2RX6,
UBE2V2, ATG4A, JHY, ATE1, SMPD1, EBNA1BP2, ZNF576, PAK1IP1, IFNLR1, KLC1, PLGRKT, ZNF620, ECH1, ZDHHC6, CNST, DSP, RFX6, MACROD2, BCAM, AZGP1, COL5A1, NHLRC1, IDUA, POMC, ENPP5,
CCKBR, ZNF611, MED25, ADAM22, SLC12A9, TMX4, BST2, ZNF546, VMA22, VMP1, STRIP1, ELAVL4, PRPF4, TOMM5, MRPS35, PANK3, CDCA4, HAGH, PODN, HAUS3, EEIG2, RIMOC1, IDH3G, C5orf63, CTTNBP2NL,
WDR90, NKAPD1, PRKCQ, PLOD3, PDCD1LG2, PKP1, LPAR2, PCDHGA1, SLC36A4, STIP1, HCCAT5, TRAIP, HACD4, TSPAN9, CLGN, KRIT1, VPS41, ACAD11, HS3ST5, GSTCD, NAB1, PTRH2, MAPKBP1, TANGO6, RUVBL1,
VAMP5, MIR145, TMEM170B, NUDT18, IRF6, PC, ANKRD6, CCNL2, DNAL4, CFAP161, USP48, TMX2, LOC100131691, FYTTD1, TMEM198B, SLC27A1, PRDX5, TBCCD1, HCG25, SNX31, ADAM17, LINC02913, TMEM14B, NSDHL, CRABP2,
LTBP1, DHFR, ZNF791, FLT3, TUFM, OXLD1, DDO, CLDN1, POP4, ZSCAN1, MARCHF11, CFAP95, P2RX5-TAX1BP3, MUTYH, RALBP1, ADAM15, IMPA2, MYPOP, PGM2L1, FBXL13, PISD, TMEM86A, BATF2, SAFB, SFRP5,
GSTO2, TPGS2, SLC9B1, DMAC2, OSBPL6, DMC1, SLC16A6, EXOC2, JAK1, CENPU, IFT20, SMYD5, NUP62CL, NRIP2, CARTPT, AIRE, TBC1D19, EIF1AD, STAG3L2, ZNF674, LAMTOR4, ZNF428, GABRA3, SCO1, MRPS12,
ESD, IRAG1-AS1, CALCB, TLCD3B, RPUSD2, TTC12, RANGAP1, SELENOM, LOC284837, SHCBP1, TRIM25, MRPS17, LRRC3, EPHB2, MDH2, IWS1, TXLNB, PNPLA4, NEK4, HELB, TMEM59L, RHBDL3, MAN2C1, COMMD3-BMI1, TCF7,
MEF2B, GKAP1, MIER1, ATP5MK, IKBKB, CHRD, TAF9, GUCY2EP, WASHC3, PCDHA7, ARHGAP10, PDLIM7, BRCA2, SMIM29, ZFP14, ANO3, XPO5, SIKE1, FBXL21P, TTLL3, TRIM21, ZFYVE9, PXT1, TTLL5, SLCO4C1,
MYBBP1A, THOC7, SUPT3H, CCDC83, ZNF414, TRIM36, NR6A1, UQCRC1, AP4B1, MCM10, GBP4, DDX19A, SLC13A5, MYCNOS, FIZ1, MMS19, AFDN-DT, HAUS7, C3orf38, ATIC, ZFP62, CDT1, IL1RAPL2, ATG10, HEBP1,
GPR153, GTF2F1, FAM24B-CUZD1, CPVL, PLBD1, PTPN23, PLA2G6, ZNF7, PLS1, LOC283683, ANKEF1, LIG1, GUSB, PWWP3B, TLE6, SLC22A16, ARIH2, ZNF875, CLPTM1L, RBM17, PEG3, TUBA1C, ZNF557, POLRMT, ARMC5,
ARID3B, ALG14, SUOX, POLR1F, SYCP2L, MAU2, RPP30, BTN3A3, LPCAT3, ATP5MC3, LOC100289230, MARCHF2, TRAP1, CLPB, CIZ1, CCDC117, MAGEH1, KIRREL2, SNORD45C, SLC52A3, MCIDAS, PEX11A, MYO7A, ZNF658, HBS1L,
MIR615, ZSCAN2, TWSG1, METTL2B, CFAP206, RNF169, ATP8B1, HTT, FAHD2A, LRP3, ZNF324, ZNF20, FANCE, METTL25, CCT6B, PXMP4, GREM2, SMIM8, LINC02872, ZNF672, GCC1, SCN1A, PPME1, PF4V1, CFAP74,
NFKBIL1, PAQR6, EML1, ERCC6L, CES1P1, RAB27B, TTC14, XK, EDA, GMPS, PARD3B, HS3ST3B1, CYP4F24P, SNRPD2, NHEJ1, METAP1, ZNF561, FARS2, IPMK, KIF24, TRAPPC8, LIMK2, GPSM1, POLR2B, LINC00466,
RGS2, PTPRT, NUDT6, NR2C2, TSPAN19, RPRD1B, LXN, TPR, IST1, P3H4, ERO1B, PHTF2, FBH1, DHX35, GJD2, ZSWIM4, IL3RA, GPATCH11, AGO1, NUDT22, SUMO2, RLN2, GLT8D2, C11orf91, STX16,
IK, ETF1, PFDN2, UCP1, PHB1, SIRT6, ANKRD49, CXCL1, TRAPPC4, KCNIP1, NEDD1, RAB11A, MPLKIP, TMED4, HOXD9, ZNF202, KCTD15, RASGRF1, ZDHHC8, VEGFB, KTI12, CHRDL2, ZNF45, MIMS1, RDM1,
MED7, DUSP15, FGFR1OP2, H2AC20, UBTD1, GAPDH, MIR623, LACTB, FHOD1, RAB6C, ZNF286A, LOC375196, SNU13, CELSR3, PTCD2, CERCAM, MYH7B, IFT88, APPL1, FLII, HROB, NDUFA2, KDELR3, KCTD19, CFAP107,
REXO4, ZNF223, RGS22, NPRL3, PCDHGB7, YPEL1, FAM76A, RNU6ATAC, DPM1, CBL, CBFA2T2, PPIF, LOC100129361, MPV17, ANKK1, TRABD, RBM8A, CTNNBIP1, TOX4, SNRPD3, RPL23AP53, MARVELD2, CECR7, CFAP43, OAS3,
WDR86, EHHADH, CISD2, GARNL3, EIF3L, PNMT, GMPPB, PTPN18, TP53INP1, LTBR, DHX57, LOC392232, CIDECP1, UBALD1, GRAMD1C, BNC2, GPATCH4, AGPAT5, TDG, CENPW, KHDC1, SPEF2, SNX29, XPO4, SOSTDC1,
MIR423, SESN3, KCNAB2, GBGT1, CTNNA1, RBMS2, KIF4A, MIR760, CRB2, UHRF2, ERG28, CSTPP1, POLL, P2RX5, BTF3L4, FOXRED1, QRSL1, SMYD2, ETFA, SKA1, SUCLG1, OSMR, FBXW10B, LOC220729, MIR4741,
HMGA2, ZNF385A, ALKAL1, HEATR1, LOC100129518, DNASE1L1, BPGM, UBQLN4, VWDE, SPDYA, FAM24B, VCF1, ADAMTS20, SYNRG, IMPDH2, NDOR1, RBM42, RBM18, TNFSF13B, CCDC87, LOC100507462, PTPDC1, FHIP1A, ARHGEF39, NDUFA6,
CYP2R1, ZMYM4, ADH5, POLR2F, LIPG, GM2A, CHAF1B, NME5, ORC3, UQCRC2, GREM1, ZNF296, HEY2, PRKAA1, NOL8, MRPS15, GINM1, ZNF436, LOC100134868, LCMT2, NDUFB9, TRAF3, TIRAP, THBS1, CCDC28B,
CAP2, NUBP2, LOC642846, CHMP1A, ABCB7, LRRC59, CACNA1D, S100PBP, LOC100288842, UXS1, EIF2B3, ZNF112, XKRX, RNF141, ARMC6, ZNF726, CDC25C, TIGD7, COPB2, GCHFR, OIP5, BAG4, MRPL16, ZZZ3, METTL2A,
PLIN5, ANKRD31, CLBA1, WWC2, SUFU, STAG3L4, SLC26A2, TVP23C-CDRT4, CCDC13, ATP2C2, PPIL6, ATP5PB, MRPL47, LSM10, CEP63, HCCS, FAM117B, LCA5L, NAA50, DCAF1, SLC2A4, XRCC4, PPCS, FASTK, SMIM11,
ATXN7L2, SNORA13, PDE1A, FZD10, LAMTOR5, ZNF641, LAMTOR2, CFAP36, CDK11B, SYT14, PPWD1, FCSK, TSR3, C1orf159, RPS25, DCTN5, C1QTNF3, LIN9, RBP4, ZFP28, TTF1, SYT13, PRSS12, PDE1C, SELENOO,
TTLL6, CHCHD1, THEM4, ZNF584, POM121, RMND5B, ZNF862, U2AF1, CPNE4, PABPC3, SARS1, ARHGAP15, DARS2, CCT6A2P, FAF2, RBPMS2, PPM1M, CDADC1, SLC12A8, HIGD2A, BOP1, COG8, PDCL3, AARS2, C12orf56,
ITGA8, NR2F2, H2BC6, CCDC74A, UTP14A, MATCAP1, SHC4, TIMCC, DPCD, PYCR1, COL26A1, ERP29, CARD16, PCOLCE2, ZNF684, TMEM143, APTX, GUSBP4, COMMD4, CMPK2, TNPO3, JAZF1, ORC2, CCDC152, NME7,
TLR6, MTG2, ERP44, NDUFAF8, FKBP3, SDHAF2, TEAD3, COQ2, COG1, CALR3, TAF9B, SS18L2, GDAP1, ZNF440, PALM2AKAP2, CD99L2, SAMD1, ZNF543, GNMT, DARS1, TPPP, TSC2, FAIM2, EDRF1, GREB1L,
CXCL6, MRPL37, H4C1, RPS6KA5, LHX4, CDKN3, ARFRP1, RABGAP1L, ANKRD53, ADCK1, GRIP1, GPR160, ZNF695, SMG5, ST20-MTHFS, NIPBL, SDK1, ZBTB6, ECI1, HIGD2B, MGMT, SLC66A2, GLYATL1, RAMP2, ZNF433,
PQBP1, MIR1539, ADAM9, SH3BGR, DMAC2L, CATSPERZ, XPC, PCBP1, AARD, PITRM1, TEP1, LOC730101, FKBP11, SBSPON, TWIST1, SH3YL1, TCF24, ANKRD20A5P, PKN3, PARP15, COX7C, INTS6, FAM86DP, NUBPL, IGFBP6,
MCTS2, ZNF214, SPSB3, ZNF528, TLR10, DNTTIP2, MIR3621, URB1, SNORD25, SPTB, MEGF6, ALG6, ICAM1, OSM, DNAAF8, TMEM267, CR1L, MIR4634, SMIM15, SRD5A1, ACAD10, POPDC1, HELZ, AAGAB, IL27RA,
PLA2R1, INTS12, CCDC51, PTCHD1, CLHC1, COPZ1, ZNHIT6, ADCK5, KIF2C, ASNS, YIPF4, LOC554206, UFD1, MCM3AP, BCKDHA, RPS6KA6, ZNF804B, WBP11, TTLL12, ARHGAP6, TGFB1I1, ADRA1A, ZNF671, IFT54, HS2ST1,
FIG4, GNE, PGPEP1, FLJ44511, CDK11A, KIAA1143, ANKRD27, RGS11, FDXACB1, SLC66A1, KCNJ5, ILF3, SLC22A5, DNAJC14, CAMTA1, LNPK, DHDDS, GPBP1L1, LIN52, GDF7, KRABD4, HMBS, LRRC1, SLC7A3, ZNF438,
ATP13A2, TM2D1, FOXD3, LOC643387, DNTTIP1, PDSS2, SLC2A8, MRPL9, MCM7, ZNF585A, RPSA, SLC16A9, IL11RA, ZNF432, CCNA2, APBB2, VLDLR, BAG5, FBXL9P, TGFBI, IKZF3, BRD8, SCUBE3, IFT22, C14orf119,
SSH3, COL4A5, HS3ST2, SCARNA16, ANAPC11, MED30, TBC1D8B, LMBRD2, YIPF6, ZNF497, TMEM196, PARP2, RNLS, KLHL34, EYA3, NECAB3, MRPL46, TMEM141, MRPS18A, COG4, MIR330, BUD31, RAB5C, CTH, APLF,
MAP3K12, ALDH1A3, DNAH10, KCNK5, POLR2J4, SEPTIN7P9, PI4K2B, PREB, SPRING1
